# agnathia-otocephaly complex

Organism: Caenorhabditis elegans
Source: Alliance of Genome Resources disease annotations
Evidence codes: IEA electronic annotation

A physical disorder characterized by mandibular hypoplasia or agnathia, ventromedial auricular malposition (melotia) and/or auricular fusion (synotia), and microstomia with oroglossal hypoplasia or aglossia. Holoprosencephaly is the most commonly identified association, but skeletal, genitourinary and cardiovascular anomalies and situs inversus have been reported.

Associated genes (1):
- trpp-10 (Trafficking protein particle complex subunit 10;Trafficking protein particle complex subunit TRAPPC10/Trs130 N-terminal domain-containing protein): implicated via orthology, IEA based on Trappc10 (Mmu)

Identifier: DOID:0060341
Synonyms: agnathia-holoprosencephaly; agnathia-holoprosencephaly-situs inversus syndrome; AGOTC; dysgnathia complex; dysgnathia complex, agnathia-holoprosencephaly; otocephaly
Parent terms: is a physical disorder; is a holoprosencephaly; is a Jaw Abnormalities
